# Miscarriage

Organism: Homo sapiens
Source: DisGeNET, all sources
Class: Disease or Syndrome

Score 0.3 or more (109):
IL6, CSF3, IL1B, NCAM1, CYP1A1, PGF, APOE, JAK2, FST, AHR, ARNT, CD69, FGF7, HABP2, IGFBP1, INHA, PAEP, PRLR, PTGIS, TIMP3, TNFSF10, LGALS14, ACE2, AGTR1, ALPG,
CEACAM1, CD7, CD8A, CD68, CEACAM5, COL1A1, COL1A2, COL4A6, COL5A1, COL5A2, COL6A1, COL6A3, COL9A2, COL13A1, CYP24A1, DHFR, ECM2, ECM1, EMP1, FN1, IFI6, GLS, HSD17B1, IFI35, IFNA10,
IGF1, IGF2, IGFBP3, IGFBP6, IL5RA, IL9, IL11, IL12B, IL16, CXCL10, ITGB4, ITGB6, CD82, LAMA4, LGALS3, LIF, MAP2, MGAT2, MGP, MMP7, MMP11, MMP12, MMP15, MMP19, MUC4,
CEACAM6, KLK10, PTHLH, RBP4, SERPINB3, SERPINB4, SST, TFRC, TGFB1, TGFBI, TGFBR1, TIMP2, TNR, TRAF1, TNFSF13, CD164, CD84, CD163, CRISP3, IFI44, SPAG5, CD226, DIAPH2-AS1, IL24, MAPRE3,
SDF2L1, FLRT3, FETUB, CHIA, ACKR4, IL20RA, PCDHA3, MMP26, CSRNP3

Score 0.1 to 0.3 (9):
F2, F5, HLA-G, IL10, MTHFR, SERPINE1, SLCO2A1, TNF, VEGFA

Score below 0.1, mostly text-mined (308):
ANXA5, CTLA4, AMH, ACE, HLA-C, KIR3DL1, NOS3, AGRP, ESR1, GEM, HTC2, IFNG, MBL2, ARTN, IL4, PGD, PLG, STAT3, FOXP3, HAVCR2, CD28, CDKN1C, HRG, IL2, KIR2DS1,
TG, THBD, TP53, TPO, PROCR, POFUT1, CGB5, DBA2, NLRP7, APOH, BMAL1, BRCA2, CD14, CD44, CCR5, CYP19A1, ESR2, F3, F12, FCGR3A, FCGR3B, FGB, FLT1, FMR1, GP1BA,
HLA-DRB1, HLA-E, IL1RN, IL2RA, IL18, ISG20, LEP, CD46, PRL, PROC, BRD2, SGK1, SOD1, STATH, TLR4, TNFRSF1A, AP1S2, CLOCK, KLRK1, HPGDS, CD274, SYCP3, KHDC3L, MALAT1, LOC100505909,
KLRC4-KLRK1, ACTB, ACVR1, AP2A1, AFP, ALOX15, ALPP, ANGPT2, APC, APOA1, APRT, BAX, BCL6, BMI1, BMP4, DST, BRCA1, BUB1, C4BPA, C4BPB, CA1, CAT, CCNA2, CD80, CD86,
ENTPD1, CD72, CFTR, CGB3, CHGB, CCR6, CCR7, COX8A, CPB2, CSF2, CTAG1B, CTSE, CTSH, CX3CR1, CYLD, CYP1B1, CYP17A1, CYP27B1, CD55, DMBT1, DRD2, EGFR, ELANE, ENO1, EZH2,
F8, FAAH, FGFR2, FOLH1, FRA7G, GATA1, GDF1, GH1, GJB2, GLI2, GPI, NR3C1, GSTM1, GSTM2, HAS2, HBA1, HBA2, HLA-DQB1, HLA-DRB3, HMOX1, NR4A1, HOXA10, HSPD1, HSPG2, IL1A,
IL3, IL4R, IL6R, IL7R, CXCL8, IL15, IDO1, EIF6, KCNQ1, KDR, KIR2DL1, KIR2DL4, KIR3DL2, KLRD1, LAIR1, STMN1, LGALS1, LMNA, LPA, MAD2L1, MEST, MFAP1, NR3C2, MTHFD1, MUC1,
MXI1, NFKB1, NME1, NT5E, ODC1, OLR1, PDCD1, PGM1, PGR, ABCB1, SERPINA1, PIGF, PIK3CA, PIK3CB, PIK3CD, PIK3CG, PLAGL1, POMC, PON1, PON2, PON3, PPARG, PRM1, PRM2, PTEN,
PTPRC, RNH1, ROBO1, RXRA, S100A1, S100A10, S100B, CCL2, CCL3, CCL20, CXCL5, SLAMF1, SLC19A1, SNRPN, SOD2, SPAST, SRD5A2, TRIM21, SULT2A1, HNF1A, TDO2, TFAP2A, THOP1, TTR, UCP2,
VCAM1, VDR, NSD2, WNT6, ZAP70, ZFP36, FXR1, NOP14, PDE8B, TNFSF12, DLK1, TNFRSF11A, TNFRSF10A, PER2, PHOX2B, SLIT2, ADIPOQ, GSTO1, SH3BP5, MDC1, MFN2, HUWE1, NDRG1, SEMA4D, POSTN,
TNFSF13B, CORIN, TCFL5, PLK4, PPP1R13L, HPSE, LILRB1, ADAMTS13, CORO1A, DKK1, SULF1, FBXO8, TOX3, LGALS13, USP25, IL22, HSPA14, GP6, AHSP, SHC3, ADAM22, ALKBH5, MEG3, ENAH, USE1,
NPDC1, IL21, TNMD, NDRG4, UBE2Z, FTO, DYNC2H1, NANOG, PROK1, KISS1R, SLC25A21, IL33, MUC16, CGB8, EPB41L4A-AS1, PROKR2, RBM45, IL31RA, SLCO6A1, TAAR1, CTAG1A, TINCR, SOX2-OT, GSTK1, MIR27A,
TNFSF12-TNFSF13, LINC00273, UCA1, MIR575, MFT2, MICA, H19-ICR, H3P47

UMLS: C4552766
